# regulation of growth rate (GO:0040009)

Organism: Caenorhabditis elegans
Source: WormEnrichr library GO Biological Process GeneRIF
Set type: genes linked to the term through PubMed papers that mention both

Genes (15):
- aak-2 (5'-AMP-activated protein kinase catalytic subunit alpha-2)
- cebp-2 (CCAAT/enhancer-binding protein homolog 2)
- daf-12 (Nuclear hormone receptor HR3;Nuclear hormone receptor family member daf-12)
- daf-16 (Forkhead box protein O)
- dpy-21 (Lysine-specific demethylase 9)
- elt-2 (Transcription factor elt-2)
- glp-1 (glp-1/Notch intracellular domain)
- klf-3 (Kruppel-like factor 3)
- let-502 (Rho-associated protein kinase let-502)
- nhr-8 (Nuclear hormone receptor family member nhr-8)
- pdhk-2 (putative)
- pept-1 (Peptide transporter family 1)
- rhgf-2 (DH domain-containing protein)
- sir-2.1 (NAD-dependent protein deacetylase sir-2.1)
- tmc-1 (Transmembrane channel-like protein 1)
